# T-cell non-Hodgkin lymphoma

Organism: Mus musculus
Source: Rat Genome Database disease ontology annotations
Evidence codes: EXP inferred from experiment; IDA direct assay; IMP mutant phenotype; ISO sequence orthology

A non-Hodgkin lymphoma of T-cell lineage.

Genes annotated directly (31):
- Aicda (activation-induced cytidine deaminase): IMP PMID:20357822
- Akt1 (Akt serine/threonine kinase 1): ISO from CTD PMID:25658812
- Arid1a (AT-rich interaction domain 1A): ISO from CTD PMID:26192917
- Asxl3 (ASXL transcriptional regulator 3): ISO from CTD PMID:26192917
- Bcl6 (B cell leukemia/lymphoma 6): ISO from CTD PMID:15375218
- Cbx7 (chromobox 7): IMP PMID:17374722
- Cdkn1a (cyclin dependent kinase inhibitor 1A): IMP PMID:16462758; ISO PMID:20369488
- Champ1 (chromosome alignment maintaining phosphoprotein 1): ISO from ClinVar PMID:23020937
- Ddx3x (DEAD box helicase 3, X-linked): ISO from CTD PMID:26192917
- Egr1 (early growth response 1): IMP PMID:17420284
- Ep300 (E1A binding protein p300): ISO from CTD PMID:26192917
- Fgfr1 (fibroblast growth factor receptor 1): ISO PMID:19506298
- Hras (Hras proto-oncogene, GTPase): ISO from CTD PMID:29438700
- Ier3 (immediate early response 3): ISO PMID:14534530
- Il13 (interleukin 13): IMP PMID:19951958
- Il13ra2 (interleukin 13 receptor, alpha 2): treatment, IDA PMID:19951958
- Il17d (interleukin 17D): severity, IMP PMID:31244826
- Jak3 (Janus kinase 3): treatment, ISO PMID:24153015
- Kdm1a (lysine (K)-specific demethylase 1A): ISO from CTD PMID:29438700
- Kdm2b (lysine (K)-specific demethylase 2B): ISO PMID:18250326
- Kdm4c (lysine (K)-specific demethylase 4C): ISO from CTD PMID:29438700
- Kmt2d (lysine (K)-specific methyltransferase 2D): ISO from CTD PMID:26192917
- Mga (MAX gene associated): ISO from CTD PMID:26192917
- Plaa (phospholipase A2, activating protein): ISO from ClinVar PMID:16199547
- Pparg (peroxisome proliferator activated receptor gamma): ISO from CTD PMID:17255338
- Rhoa (ras homolog family member A): ISO from CTD PMID:24584070
- Runx1 (runt related transcription factor 1): disease progression, IMP PMID:12499254
- Stat3 (signal transducer and activator of transcription 3): ISO from ClinVar PMID:24797340; ISO from CTD PMID:26192917
- Stat5b (signal transducer and activator of transcription 5B): ISO from CTD PMID:26192917
- Tmem260 (transmembrane protein 260): disease progression, ISO PMID:24831772
- Trp53 (transformation related protein 53): EXP from CTD PMID:29438700; ISO PMID:20369488; ISO from CTD PMID:26192917

Further genes annotated to more specific terms (139):
- Abcb1a (ATP-binding cassette, sub-family B member 1A)
- Abcg2 (ATP binding cassette subfamily G member 2 (Junior blood group))
- Akr1c18 (aldo-keto reductase family 1, member C18)
- Alk (anaplastic lymphoma kinase)
- Atm (ataxia telangiectasia mutated)
- B2m (beta-2 microglobulin)
- Bax (BCL2-associated X protein)
- Bcl10 (B cell leukemia/lymphoma 10)
- Bcl11b (B cell leukemia/lymphoma 11B)
- Bcl2 (B cell leukemia/lymphoma 2)
- Birc5 (baculoviral IAP repeat-containing 5)
- Bmp6 (bone morphogenetic protein 6)
- Braf (B-Raf proto-oncogene, serine/threonine kinase)
- Brd9 (bromodomain containing 9)
- Card11 (caspase recruitment domain family, member 11)
- Ccl20 (C-C motif chemokine ligand 20)
- Ccl26 (C-C motif chemokine ligand 26)
- Ccnd3 (cyclin D3)
- Ccr4 (C-C motif chemokine receptor 4)
- Ccr6 (C-C motif chemokine receptor 6)
- Ccr7 (C-C motif chemokine receptor 7)
- Cd163 (CD163 antigen)
- Cd1d1 (CD1d1 antigen)
- Cd274 (CD274 antigen)
- Cd28 (CD28 antigen)
- Cd68 (CD68 antigen)
- Cd80 (CD80 antigen)
- Cd86 (CD86 antigen)
- Cdkn1b (cyclin dependent kinase inhibitor 1B)
- Cdkn2a (cyclin dependent kinase inhibitor 2A)
- Cdkn2b (cyclin dependent kinase inhibitor 2B)
- Cflar (CASP8 and FADD-like apoptosis regulator)
- Chd3 (chromodomain helicase DNA binding protein 3)
- Clu (clusterin)
- Cnot3 (CCR4-NOT transcription complex, subunit 3)
- Cntn2 (contactin 2)
- Crebbp (CREB binding protein)
- Csnk1a1 (casein kinase 1, alpha 1)
- Csnk2a1 (casein kinase 2, alpha 1 polypeptide)
- Csnk2b (casein kinase 2, beta polypeptide)
- Ctcf (CCCTC-binding factor)
- Ctla4 (cytotoxic T-lymphocyte-associated protein 4)
- Cxcr4 (C-X-C motif chemokine receptor 4)
- Dnmt3a (DNA methyltransferase 3A)
- Dot1l (DOT1 like histone lysine methyltransferase)
- Ezh2 (enhancer of zeste 2 polycomb repressive complex 2 subunit)
- Fas (Fas cell surface death receptor)
- Fbxw7 (F-box and WD-40 domain protein 7)
- Foxp3 (forkhead box P3)
- Fyn (Fyn proto-oncogene, Src family tyrosine kinase)
- Gata2 (GATA binding protein 2)
- Gata3 (GATA binding protein 3)
- Gpr183 (G protein-coupled receptor 183)
- Gpx3 (glutathione peroxidase 3)
- H19 (H19, imprinted maternally expressed transcript)
- H2-Ab1 (histocompatibility 2, class II antigen A, beta 1)
- Havcr2 (hepatitis A virus cellular receptor 2)
- Hif1a (hypoxia inducible factor 1, alpha subunit)
- Hmga1 (high mobility group AT-hook 1)
- Hnrnpa2b1 (heterogeneous nuclear ribonucleoprotein A2/B1)
- Hsp90aa1 (heat shock protein 90, alpha (cytosolic), class A member 1)
- Icos (inducible T cell co-stimulator)
- Idh2 (isocitrate dehydrogenase 2 (NADP+), mitochondrial)
- Ifna1 (interferon alpha 1)
- Ifna2 (interferon alpha 2)
- Ifng (interferon gamma)
- Ikzf2 (IKAROS family zinc finger 2)
- Il10 (interleukin 10)
- Il18 (interleukin 18)
- Il2 (interleukin 2)
- Il2rg (interleukin 2 receptor, gamma chain)
- Il4 (interleukin 4)
- Il5 (interleukin 5)
- Il6 (interleukin 6)
- Il7r (interleukin 7 receptor)
- Irf4 (interferon regulatory factor 4)
- Jak1 (Janus kinase 1)
- Junb (jun B proto-oncogene, AP-1 transcription factor subunit)
- Kmt2c (lysine (K)-specific methyltransferase 2C)
- Kras (Kras proto-oncogene, GTPase)
- Lmo1 (LIM domain only 1)
- Lmo2 (LIM domain only 2)
- Lyl1 (lymphoblastomic leukemia 1)
- Mapk1 (mitogen-activated protein kinase 1)
- Mcl1 (myeloid cell leukemia sequence 1)
- Mir22 (microRNA 22)
- Mtor (mechanistic target of rapamycin kinase)
- Myb (Myb proto-oncogene, transcription factor)
- Mycn (Mycn proto-oncogene, bHLH transcription factor)
- Nbn (nibrin)
- Nectin2 (nectin cell adhesion molecule 2)
- Nfkb2 (nuclear factor of kappa light polypeptide gene enhancer in B cells 2, p49/p100)
- Notch1 (notch 1)
- Npm1 (nucleophosmin 1)
- Nras (Nras proto-oncogene, GTPase)
- Nup98 (nucleoporin 98)
- Pdgfra (platelet derived growth factor receptor, alpha polypeptide)
- Phf6 (PHD finger protein 6)
- Plcg1 (phospholipase C, gamma 1)
- Prdm1 (PR domain containing 1, with ZNF domain)
- Prkcb (protein kinase C, beta)
- Prkcq (protein kinase C, theta)
- Prkg1 (protein kinase, cGMP-dependent, type I)
- Pten (phosphatase and tensin homolog)
- Ptpn11 (protein tyrosine phosphatase, non-receptor type 11)
- Ptpn2 (protein tyrosine phosphatase, non-receptor type 2)
- Rb1 (RB transcriptional corepressor 1)
- Rc3h1 (RING CCCH (C3H) domains 1)
- Rela (Rela proto-oncogene, NFKB subunit)
- Rnf20 (ring finger protein 20)
- Rpl10 (ribosomal protein L10)
- Rpl11 (ribosomal protein L11)
- Rpl5 (ribosomal protein L5)
- Rps6ka1 (ribosomal protein S6 kinase A1)
- Setd2 (SET domain containing 2)
- Smarca4 (SWI/SNF related, matrix associated, actin dependent regulator of chromatin, subfamily a, member 4)
- Sod2 (superoxide dismutase 2, mitochondrial)
- Spi1 (Spi-1 proto-oncogene)
- Stat1 (signal transducer and activator of transcription 1)
- Stat4 (signal transducer and activator of transcription 4)
- Tal1 (T cell acute lymphocytic leukemia 1)
- Tal2 (T cell acute lymphocytic leukemia 2)
- Tcl1 (T cell lymphoma breakpoint 1)
- Terf2 (telomeric repeat binding factor 2)
- Tert (telomerase reverse transcriptase)
- Tet2 (tet methylcytosine dioxygenase 2)
- Tgfb1 (transforming growth factor, beta 1)
- Tlx1 (T cell leukemia, homeobox 1)
- Tnfaip3 (tumor necrosis factor, alpha-induced protein 3)
- Tnfrsf1b (tumor necrosis factor receptor superfamily, member 1b)
- Tnfrsf8 (tumor necrosis factor receptor superfamily, member 8)
- Tnfsf8 (tumor necrosis factor (ligand) superfamily, member 8)
- Trp73 (transformation related protein 73)
- Twist1 (twist basic helix-loop-helix transcription factor 1)
- Tyk2 (tyrosine kinase 2)
- Vav1 (vav guanine nucleotide exchange factor 1)
- Zeb1 (zinc finger E-box binding homeobox 1)
- Zeb2 (zinc finger E-box binding homeobox 2)
- Zfp36l2 (zinc finger protein 36, C3H type-like 2)

Identifier: DOID:0081312
Synonyms: T-Cell Lymphoma; T-Cell Lymphomas
Parent terms: is a non-Hodgkin lymphoma
Child terms with annotated genes: mature T-cell and NK-cell lymphoma (68); anaplastic large cell lymphoma (9); peripheral T-cell lymphoma (59); nasal type extranodal NK/T-cell lymphoma (9); T-cell acute lymphoblastic leukemia (91); Enteropathy-Associated T-Cell Lymphoma (2); T-Cell Lymphoma 1A (1); acute biphenotypic leukemia (2)
